Organism: Homo sapiens
Source: Harmonizome dataset DepMap CRISPR Gene Dependency
Set type: cell line
Association: gene-cell line associations by sensitivity of cell line to gene knockdown
Measurement: relative cell proliferation

Genes (847):
SPRR3, THSD7A, EPHA5, LRRC61, PSKH1, PATL2, AKR1C4, KASH5, CYB5R1, TEX30, FAM3A, SLA2, CIMAP1C, TMEM150B, CTSC, RSPO4, SPACA3, PIWIL4, FRMPD2, GCG, UNC80, AGTPBP1, TAS2R1, SHISAL2B, EEF2K,
ZNF114, MAN1B1, TFF3, OR52D1, VLDLR, FAM120B, ZNF589, SEZ6L, OXTR, NOTCH2, ADGRF3, ZNF670, THEM4, THUMPD3, EMC10, GPR83, PRR5, OR1E1, ASCL4, CLEC10A, MRGPRX4, ADAM33, NUMBL, RASL11A, GYS1,
IL7R, ACSM4, GUCY2F, SDC2, P2RX1, GAPDHS, ATP2A3, RHOBTB3, ADGRA3, IL36G, KLHL25, BCHE, MVP, NR3C1, SAGE1, OLAH, MACROD2, CEACAM3, TMEM158, PTPRK, IVNS1ABP, POTEE, CORIN, OR2B2, OR6T1,
VPS13C, CLEC12B, GPSM1, MAGI2, USP2, SPINK9, ZDHHC22, STS, P3H2, GLDC, STAT2, PCNX1, FSCN1, LIMA1, C2orf72, DPY19L1, DKK4, ZNF692, SELENOV, CFAP20DC, FOXN2, GSX1, PLAU, SLC10A2, TMEM52B,
PLA2G6, TSHZ2, SMIM5, FHIP2B, UNC119B, FKBP4, WDR31, MMP21, RIT1, MMRN2, MIP, AKR7A2, EPCAM, FAM162B, TYSND1, FGFBP3, CARMIL2, ARAF, NKAPL, AMH, NXPH2, OR4K14, CORO1B, GABRR2, SPIN4,
CDH5, PLPP6, ZNF141, ZC3H14, PNPLA7, CCKBR, PPT2, NOVA2, XKR4, SLC5A8, FIRRM, JSRP1, MOAP1, EDARADD, ZIC3, DUSP8, MAGEB17, VIM, SGK3, APRT, NAB1, ZHX3, GPT2, ADAD2, MAB21L4,
PTGFR, LILRB2, ST18, ATF1, ATP9B, PPARGC1A, HSPB1, MBOAT4, GREM1, CRTC2, FHL5, MGAT5B, ZNF599, GGT6, CERKL, CLDN2, ASAP3, ZNF165, ISLR2, SLC23A1, SPATA7, MTUS2, TWF2, PRIMA1, GP1BA,
KBTBD11, ADGRF4, FAM170A, GNAT2, SLC46A2, CLDN23, MXD4, C8orf74, PAQR7, GFOD1, GPR78, SYNC, SLFN11, SLC9A4, ANO4, NSD1, FAM184B, SLC52A3, RILPL1, MCAM, PTX3, TAS2R4, OR9I1, H2AP, MTSS1,
C1orf115, IRGC, SPIB, HLA-DQB2, SNX9, IL1A, PRR5L, DNAJB2, TMEM121, SRPX, CFAP206, C1orf53, CFAP107, CCL2, DKK3, NXPE1, DHRS7C, UCN3, LMO1, FANCG, COL25A1, HP1BP3, CD55, MME, CLEC12A,
WNK4, WRNIP1, TSSC4, APOL6, TMEM91, GPR17, COLGALT1, KRTAP27-1, ACP5, TRH, TRIM63, MIF, RHCG, BRICD5, MOCS2, CAMSAP3, CSPG5, POU5F1, NHSL1, DDI1, VWC2, IP6K3, OLFML2A, RUNDC3A, PTH2R,
ABCA7, TMEM106B, EIF4A2, RRAD, TTC39A, ZNF343, AOC3, IL4I1, APTX, RAI1, NLN, PPIC, PARP1, SLITRK5, SMLR1, CCDC85A, NWD1, ARHGEF3, GAS2L1, SNX18, ZNF765, CLEC4G, OR10T2, UNC5D, LRFN4,
BTNL8, PCARE, SP4, ADCYAP1, STBD1, TWIST1, STOX1, IFNL3, LHPP, NT5DC1, GPC1, TACR2, RGL2, FAM110D, BMP3, KIF21A, CROT, KLHDC8B, DLG5, DOP1B, SLC25A41, ZNF266, CEP85L, TNIK, ELAVL4,
ENHO, SYT16, NUB1, PPFIBP2, ZFP42, CDH15, GLB1L, NPPC, DYTN, OR4C6, RLBP1, CLEC18A, SPR, TMEM132A, TM2D2, SNX6, MCF2L2, PSG2, UGT2A1, IDS, SLC35A5, CTSW, MTNAP1, SHF, CACNA2D4,
PHKA2, OR2B3, PTK7, VEPH1, IKBKB, TOR3A, MRTFB, LGMN, SHH, RCAN2, PHETA1, OR51Q1, DHX34, FKBP14, NHERF4, PYCR1, LEMD3, ABI3, WNT10A, STIM2, POTEC, SCARF2, ABHD14A, SMIM24, OR2M2,
ACTL9, PRAG1, TMEM163, TMEM184C, PTPRJ, DHTKD1, KRTAP16-1, SZT2, HUNK, UFSP1, AUNIP, CCL16, SLC22A3, STIP1, CELA3B, PAG1, RDH14, MAGEB16, VAX2, RASGEF1B, PROM1, PRAMEF14, APCS, DCST1, HOXA10,
EFCAB9, OCRL, NMRK2, SLC16A5, TRIP6, BLM, SAMD5, PGP, ZFYVE26, YBX2, PLA2G4D, NNMT, PPIB, ACTR3C, LAMA2, TTC33, PRAM1, ZNF384, FANCF, ZNF260, CRY1, RAF1, CCL11, MADCAM1, RAET1G,
USP42, PASK, ADAMTS6, SUCNR1, ASB14, HNRNPR, ANGPTL7, KRTAP12-4, VAX1, ADPGK, PDPR, GGA2, GGA3, KCNK12, FOXP2, ALDH16A1, CCDC87, RASSF1, WNT4, BCL9, SLC25A23, TLCD3A, ZNF232, OR51V1, HSPB8,
SPMIP9, UGCG, MPZ, VWA7, DDRGK1, DYM, SNX4, SLC17A7, NCLN, SNCAIP, WASF1, SLURP1, FOXD4L5, LZTS1, HBEGF, SLC16A4, ENTPD1, ATP6V1C2, GNA15, TBC1D21, TRIP4, PARK7, LRRC27, CTTN, IL20RA,
MSH2, KRT77, EVI5L, MED12L, SPRED3, NPBWR2, MAEL, BCL7C, ALDH2, OR2J2, PSD, ZFHX3, HAL, SNX30, CAMKK2, PRDM6, ATP8B4, MLC1, MAFG, FUT4, CKLF, TEX44, CLDND2, TSNAXIP1, DACH1,
KRTAP19-1, PHGR1, CADPS2, SLC23A3, CLRN3, WFDC5, SEMA6B, CLIC1, PELI1, P2RX4, ZNF662, LRRN1, ZFP82, ETAA1, EEPD1, FUNDC1, SOS2, TMC6, KIFC1, CATSPERD, REXO4, CRYBB2, GAB1, NCF1, TRIM3,
EXD2, SLAMF6, PPP1R37, ATXN2, CILP2, TM2D3, C19orf73, REM2, DPH7, MOXD1, CASP7, ARL10, PGLYRP2, FUCA1, AGL, OR6B3, AKR7A3, TLL2, TTLL6, KRTAP29-1, MTFR1L, PSD3, PRSS53, PPP1R3G, CAPN12,
FMNL3, NHERF1, PRR35, ACTRT3, PUS3, OBSL1, ABHD17C, CCDC60, GPR88, GALNT18, GCSAM, GCA, WTIP, RGS16, SSR2, CDC42SE2, SLC52A1, DALRD3, ZNF7, DNAJB14, ZNF582, ZNF585B, CLCNKB, C1orf94, PDF,
PMCH, GALNS, SLCO2A1, PLCE1, EXOC7, BBS1, OR6Y1, DNALI1, TRAF6, VASN, ROPN1, DCLRE1A, RBFOX2, ANXA8, TCF15, KRTAP25-1, FANCE, APOBR, SEPTIN3, SORBS2, CEACAM8, REG3G, KCNN1, KIF26A, WDSUB1,
VMO1, DNAI2, SSR4, HAGHL, SLAIN1, C18orf32, RGS20, HHAT, CTSH, MTMR10, PPP3CB, BLMH, IFNA7, OR2C3, RNF212, CISH, PIP4K2B, TRAPPC9, WFDC9, C1orf116, CHSY1, PID1, MBD4, HCRT, ITGAM,
CRACR2A, TNFSF12, SEPTIN10, ATP10D, DGKG, PAQR8, OR5B17, FAM193A, RFXAP, TAF15, CDKN1A, MLPH, CYP27A1, SNX32, CYP2A7, KRT25, EIF2A, BCAT2, ZNF354C, BIRC2, GC, CIAO2A, GLS2, DUSP14, RBP3,
CELSR3, NPRL2, KRTAP4-4, NUPR1, RNF31, SPANXN2, TMEFF2, FBXO41, DCAF5, POLR2M, BFSP1, DMRTC2, EXOC6B, H2BC7, STOM, KLHL27, TBX1, PLA2G2E, EPOR, ACTL6B, PPP1R1B, HTN3, DERL2, SBF2, CRTC3,
IFNGR2, LIME1, OR10A5, ARL13A, IL1B, PAGE1, ENGASE, DIRAS3, KCNC4, CCDC50, ANKRD34A, SLC31A2, KRTAP10-8, CD14, ZNF337, ZNF44, PCDHA4, C1orf122, USF3, EPM2AIP1, SIGIRR, IGFN1, TNFSF15, TMEM235, SYT13,
IL4, TNS2, PTK6, UGT1A3, TAC1, CUEDC1, NEUROD4, RMC1, FCRL3, SUSD3, MNMIP1, SMAD7, SLC22A15, CHN2, NAV2, CD160, SIRT7, FGF3, LHFPL5, RGS13, NPHP1, DAND5, RNF157, CD3G, PABIR1,
TMEM106A, CRCT1, MGMT, OAS3, OR51E2, SP1, DEK, SLC26A2, POFUT1, SLC35C1, MAP4K3, GUCY1A1, PTGR3, LZIC, TCF25, FOXJ1, NICN1, LLGL1, GRIN2C, PMVK, LGALS7, KCNMB4, PLA2G15, OR5H6, TECTB,
RHBDL3, SLC10A1, IREB2, FGF17, NEK7, TDRP, AASS, COX18, CUBN, ABR, PPP2R5D, KRCC1, ABCD3, MARK2, TBC1D8B, C11orf16, HBD, DTD1, FANCD2, ZNF451, ZBTB49, TFAP4, C1QTNF4, LRP2, SLC13A5,
TMEM115, CSRNP3, SZRD1, SLC60A1, ALPK1, DOK4, PCDH18, ANKRD1, HRH1, TAB3, DRG2, ADPRHL1, SLC1A2, PADI4, CD5, PWWP2B, CHRM2, MPHOSPH8, IQSEC2, TTC7A, HORMAD1, CSK, STK39, CELA2A, UBR1,
LRRC38, LYSMD1, ACTL8, GFRA4, DEFB113, C4orf17, LYVE1, FMNL1, TMEM86B, CDK5RAP2, KRT83, KLC1, PUS1, C3orf70, CCDC7, ANKRD30B, GPATCH3, WFDC8, TMEM74B, PRKCE, SKOR1, SLC2A14, GLYATL3, MARCHF2, SCAF1,
ZFPM1, SCOC, SOST, PDHA2, TMTC4, ATP11B, NSG2, ATP8B3, ANKRD23, SFMBT1, NRBP2, NFE2L1, GAGE12H, C11orf87, LAMB4, MTCP1, MYH3, ZRANB1, L3HYPDH, NOMO1, SLC7A4, OR5J2, CXCL2, ANKLE1, GNA14,
UTS2, OTC, IL17RA, LHX2, EXD3, PRSS37, SAP30L, PTH2, DTNA, CYP2D6, SUCLA2, FAAP24, BST2, TMEM278, UXS1, SNAI1, SREK1IP1, HNRNPLL, RPRD2, BEST2, OR6C70, PC

Set: SUM149PT
Link: https://depmap.org/portal/cell_line/ACH-001390
